Organism: Rattus norvegicus
Source: Rat Genome Database disease ontology annotations
Evidence codes: ISO sequence orthology

Genes annotated directly (1):
- Ddx59 (DEAD-box helicase 59): ISO from CTD; ISO from OMIM; ISO from ClinVar PMID:25741868

Disease: orofaciodigital syndrome V
An orofaciodigital syndrome that is characterized by postaxial polydactyly and median cleft of the upper lip and has material basis in homozygous mutation in the DDX59 gene on chromosome 1q32.
Identifier: DOID:0060375
Synonyms: DDX59-RELATED CONDITION; OFD5; OFDS V; oral-facial-digital syndrome 5; oral-facial-digital syndrome, type V; orofaciodigital syndrome 5
Parent terms: is a autosomal recessive disease; is a orofaciodigital syndrome
